# absent posterior communicating artery

Organism: Mus musculus
Source: Mouse Genome Informatics, Mammalian Phenotype annotations of single-gene genotypes

missing the pair of right-sided and left-sided blood vessels in the circle of Willis that connect the three cerebral arteries of the same side

Genes whose perturbation gives this phenotype (4):
- H13 (histocompatibility 13): H13<tm1b(KOMP)Wtsi>/H13<tm1b(KOMP)Wtsi>
- Crim1 (cysteine rich transmembrane BMP regulator 1): Crim1<em1(IMPC)Wtsi>/Crim1<em1(IMPC)Wtsi>
- Morc2a (microrchidia 2A): Morc2a<em1(IMPC)Wtsi>/Morc2a<em1(IMPC)Wtsi>
- Kifbp (kinesin family binding protein): Kifbp<tm1a(KOMP)Wtsi>/Kifbp<tm1a(KOMP)Wtsi>

Identifier: MP:0014006
Synonyms: absent caudal communicating segment; absent communicans posterior artery; absent posterior communicating segment of the basilar artery
Parent terms: is a abnormal posterior communicating artery morphology
